mmu-miR-1894-3p
Mus musculus, Enrichr library miRTarBase 2017

Set type: experimentally supported targets of a microRNA
Resource: http://mirtarbase.mbc.nctu.edu.tw/

Genes (12):
Nell2, Serpine1, Trim46, Slc4a4, Cblb, Celf5, Insig2, Camta1, Wdr89, Mtus1, Akap5, Tmod2
